# Aminoacyl-trna synthetases (AARS)

Organism: Drosophila melanogaster
Source: FlyBase gene groups

Cytoplasmic aminoacyl-trna synthetases (AARS-C) (16):
AlaRS alpha-PheRS ArgRS AsnRS AspRS beta-PheRS CysRS GlnRS GluProRS IleRS LeuRS MetRS SerRS TrpRS TyrRS ValRS

Mitochondrial aminoacyl-trna synthetases (AARS-M) (16):
ArgRS-m, ValRS-m, TrpRS-m, LeuRS-m, GluRS-m, AspRS-m, CysRS-m, Slimp, AlaRS-m, SerRS-m, AsnRS-m, PheRS-m, MetRS-m, TyrRS-m, IleRS-m, ProRS-m

Dual-localized aminoacyl-trna synthetases (AARS-DL) (4):
- GlyRS (Glycyl-tRNA synthetase)
- ThrRS (Threonyl-tRNA synthetase)
- HisRS (Histidyl-tRNA synthetase)
- LysRS (Lysyl-tRNA synthetase)

Identifier: FBgg0000368
Parent terms: subgroup of Carbon-oxygen ligases (COLIG)
Child terms with annotated genes: Cytoplasmic aminoacyl-trna synthetases (AARS-C) (16); Mitochondrial aminoacyl-trna synthetases (AARS-M) (16); Dual-localized aminoacyl-trna synthetases (AARS-DL) (4)
